# Overbite

Organism: Homo sapiens
Source: DisGeNET, all sources
Class: Anatomical Abnormality

Score 0.1 to 0.3 (10):
- EP300 (EP300 lysine acetyltransferase)
- EYA1 (EYA transcriptional coactivator and phosphatase 1)
- GJB2 (gap junction protein beta 2)
- SIX1 (SIX homeobox 1)
- SOX11 (SRY-box transcription factor 11)
- SPART (spartin)
- IRF2BPL (interferon regulatory factor 2 binding protein like)
- ASXL3 (ASXL transcriptional regulator 3)
- TRIM8 (tripartite motif containing 8)
- ALKBH8 (alkB homolog 8, tRNA methyltransferase)

Score below 0.1, mostly text-mined (3):
- SNAI1 (snail family transcriptional repressor 1)
- NR1I2 (nuclear receptor subfamily 1 group I member 2)
- JTB (jumping translocation breakpoint)

UMLS: C1305740
